Organism: Rattus norvegicus
Source: Gene Ontology annotations
Aspect: biological process
Evidence codes: IEA electronic annotation; IMP mutant phenotype; ISO sequence orthology; ISS sequence or structural similarity

Genes annotated directly (7):
- Mir92a2 (microRNA 92a-2): involved in, ISO
- Tnf (tumor necrosis factor): involved in, IEA; ISO
- Sell (selectin L): involved in, IMP PMID:1717513
- Alox5 (arachidonate 5-lipoxygenase): involved in, ISS; ISO
- Efnb2 (ephrin B2): involved in, ISO
- Mir92a1 (microRNA 92a-1): involved in, ISO
- Epha4 (Eph receptor A4): involved in, IEA; ISO

GO term: positive regulation of leukocyte adhesion to arterial endothelial cell
Any process that activates or increases the frequency, rate or extent of leukocyte adhesion to arterial endothelial cell.
Identifier: GO:1904999
Synonyms: up regulation of leukocyte adhesion to arterial endothelial cell; up-regulation of leukocyte adhesion to arterial endothelial cell; upregulation of leukocyte adhesion to arterial endothelial cell
Parent terms: is a positive regulation of leukocyte adhesion to vascular endothelial cell; is a regulation of leukocyte adhesion to arterial endothelial cell
Regulates: positively regulates leukocyte adhesion to arterial endothelial cell
